# PD005362

Organism: Homo sapiens
Source: Probes & Drugs

Targets (4):
- KIT (KIT proto-oncogene, receptor tyrosine kinase): biochemical pActivity 5.53
- MAPK10 (mitogen-activated protein kinase 10): biochemical pActivity 5.18
- MAPK14 (mitogen-activated protein kinase 14): biochemical pActivity 9.1
- MAPK9 (mitogen-activated protein kinase 9): biochemical pActivity 5.26
